Organism: Mus musculus
Source: Gene Ontology annotations
Aspect: biological process
Evidence codes: IEA electronic annotation; ISO sequence orthology

Genes annotated directly (2):
- Cfl1 (cofilin 1, non-muscle): involved in, ISO; IEA
- Arpc2 (actin related protein 2/3 complex, subunit 2): involved in, ISO

GO term: positive regulation of barbed-end actin filament capping
Any process that activates or increases the frequency, rate or extent of barbed-end actin filament capping.
Identifier: GO:2000814
Synonyms: positive regulation of barbed-end actin capping activity; positive regulation of barbed-end F-actin capping activity; positive regulation of plus-end actin filament capping activity; positive regulation of plus-end F-actin capping activity
Parent terms: is a positive regulation of cellular component organization; is a regulation of barbed-end actin filament capping
Regulates: positively regulates barbed-end actin filament capping
